Organism: Homo sapiens
Source: Harmonizome dataset GeneRIF Biological Term Annotations
Set type: biological term
Association: gene-biological term associations from literature-supported statements describing functions of genes
Measurement: association by literature curation

Genes (9):
ERCC4 LGALS3 NME1 REST TBXT NCAM1 WT2 ERCC1 WT1

Gene set: rests
